# increased DNA/DNA annealing activity

Organism: Schizosaccharomyces pombe
Source: PomBase single-locus phenotype annotations

A molecular function phenotype in which the observed rate of a DNA/DNA annealing activity is increased.

Genes whose perturbation gives this phenotype (1):
- pfh1 (DNA repair and recombination protein): pfh1-L430V (amino_acid_mutation, Not assayed or wild type, gel electrophoresis) PMID:30053106

Identifier: FYPO:0006652
Parent terms: is a increased catalytic activity; is a abnormal DNA/DNA annealing activity
